Organism: Homo sapiens
Source: Orphanet rare diseases and associated genes

Associated genes (1):
- LMNA (lamin A/C): disease-causing germline mutation(s), PMID:20301462

Disease: Charcot-Marie-Tooth disease type 2B1
Charcot-Marie-Tooth disease, type 2B1 (CMT2B1, also referred to as CMT4C1) is an axonal CMT peripheral sensorimotor polyneuropathy.
Identifier: ORPHA:98856
Parent terms: is a Autosomal recessive axonal hereditary motor and sensory neuropathy; is a Laminopathy with peripheral neuropathy
